negative regulation of cell cycle
Sus scrofa, Gene Ontology annotations

Any process that stops, prevents or reduces the rate or extent of progression through the cell cycle.

Identifier: GO:0045786
Synonyms: down regulation of progression through cell cycle; down-regulation of progression through cell cycle; downregulation of progression through cell cycle; negative regulation of cell cycle progression; negative regulation of progression through cell cycle
Parent terms: is a negative regulation of cellular process; is a regulation of cell cycle
Regulates: negatively regulates cell cycle
Child terms with annotated genes: negative regulation of cell cycle process (178); negative regulation of mitotic cell cycle (129); negative regulation of meiotic cell cycle (16)
Aspect: biological process
Evidence codes: IBA biological aspect of ancestor; IEA electronic annotation; IMP mutant phenotype; ISS sequence or structural similarity

Genes annotated directly (6):
- GMNN (geminin DNA replication inhibitor): involved in, IBA; IEA
- GPR3 (G protein-coupled receptor 3): involved in, IMP (occurs in granulosa cell) PMID:22498817
- NUPR1 (nuclear protein 1, transcriptional regulator): involved in, IBA
- NUPR2 (nuclear protein 2, transcriptional regulator): involved in, IBA
- RNF167 (ring finger protein 167): involved in, IBA; IEA
- TGFB1 (transforming growth factor beta 1): involved in, ISS; IEA

Genes annotated directly: involved in, IEA (20):
CDK6, THAP5, MEN1, CDT1, CEBPA, TENT5B, PPP1R13B, TSC22D2, CDKN1A, NLRP2B, NUDT6, RUNX3, BMP2, ALOX15B, DSP, BMP7, GATA3, RRP8, TP53I13, TP53BP2

Further genes annotated to more specific terms (187):
ABRAXAS1, ANGEL2, APBB2, APC, ATF2, ATF5, ATM, ATR, ATRIP, ATRX, AURKB, AVEN, BABAM1, BABAM2, BAZ1B, BIRC5, BLM, BRCA1, BRCC3, BRD7, BRINP1, BRINP2, BRINP3, BRSK1, BUB1,
BUB1B, BUB3, CCL2, CCND1, CCNF, CDC73, CDK2AP2, CDK5RAP2, CDKN1C, CDKN2D, CENATAC, CHEK1, CHEK2, CHFR, CHMP2A, CLOCK, CLSPN, CTNNB1, DAB2IP, DACT1, DCUN1D3, DMRT1, DNA2, DONSON, DOT1L,
DTL, DTX3L, E2F1, E2F7, E2F8, EIF2AK4, EME1, EME2, ETAA1, FANCD2, FBXO31, FBXO5, FOXC1, FOXN3, FOXO4, FZD3, FZR1, GAS1, GNB1L, GPER1, GPNMB, GPR132, GPR15LG, GTPBP4, H2AX,
HASPIN, HECA, HEXIM2, HINFP, HORMAD1, HORMAD2, HUS1, IER3, IK, INHBA, INTS3, INTS7, KANK2, KAT2A, KAT2B, KLHL22, MAD1L1, MAD2L1, MAD2L1BP, MAP3K20, MBTPS1, MDC1, MEIOC, MIIP, MOS,
MRE11, MRNIP, MUS81, MYO16, NAA10, NABP1, NABP2, NAE1, NANOS2, NBN, NEK11, NEK2, NME6, NOP53, NPM1, PABIR1, PARP9, PDIK1L, PKMYT1, PLK1, PLK3, POC5, PPP1R10, PRKACA, PRKDC,
PRODH2, PRPF19, PTPN3, RAD1, RAD17, RAD21, RAD9A, RAD9B, RB1, RBL1, RBL2, RBM14, RFWD3, RGCC, RGS22, RHNO1, RINT1, RPS27L, SAXO6, SCRIB, SDE2, SKA1, SKA3, SMARCA5, SPDL1,
STK35, STK38, SUSD2, TAOK1, TAOK2, TAOK3, TEX14, TICRR, TIMELESS, TIPIN, TIPRL, TMSB4X, TNF, TNKS, TOM1L1, TOM1L2, TOPBP1, TP53BP1, TRIM35, TRIM39, TRIP13, TSNAX, TTK, UFL1, UIMC1,
USP44, VPS4A, WAC, WAPL, WEE1, WEE2, ZFYVE19, ZNF207, ZNF830, ZW10, ZWILCH, ZWINT
